microRNA set: GO0031929 tor signaling cascade
Species: Homo sapiens
Database: miEAA, miRWalk GO mature

microRNAs (29):
hsa-miR-1-3p, hsa-miR-92a-3p, hsa-miR-125a-5p, hsa-miR-215-5p, hsa-miR-132-3p, hsa-miR-1260b, hsa-miR-181b-5p, hsa-miR-15b-5p, hsa-miR-877-5p, hsa-miR-103a-3p, hsa-miR-100-5p, hsa-miR-144-3p, hsa-miR-375-3p, hsa-miR-19b-3p, hsa-miR-192-5p, hsa-miR-182-3p, hsa-miR-744-5p, hsa-miR-93-5p, hsa-miR-99b-5p, hsa-miR-125b-5p, hsa-miR-27b-3p, hsa-miR-27a-3p, hsa-miR-99a-5p, hsa-miR-124-3p, hsa-miR-652-3p,
hsa-miR-877-3p, hsa-let-7d-5p, hsa-miR-98-5p, hsa-miR-16-5p
